Organism: Mus musculus
Source: miEAA, miRTarBase mature

microRNAs (1):
- mmu-miR-24-3p

microRNA set: Rab3d
